microRNA set: regulation of systemic arterial blood pressure (GO:0003073)
Species: Homo sapiens
Database: miEAA, GO Annotations indirect mature

microRNAs (186):
hsa-miR-6769a-5p, hsa-miR-660-3p, hsa-miR-3910, hsa-miR-3666, hsa-miR-4666a-3p, hsa-miR-485-5p, hsa-miR-18a-3p, hsa-miR-382-5p, hsa-miR-127-5p, hsa-miR-216a-5p, hsa-miR-4322, hsa-miR-30b-5p, hsa-miR-5087, hsa-miR-509-3p, hsa-miR-520d-5p, hsa-miR-892b, hsa-miR-4670-3p, hsa-miR-3978, hsa-miR-6764-5p, hsa-miR-670-3p, hsa-miR-579-3p, hsa-miR-938, hsa-miR-301a-3p, hsa-miR-744-5p, hsa-miR-3681-3p,
hsa-miR-411-5p, hsa-miR-573, hsa-let-7c-5p, hsa-miR-6747-5p, hsa-miR-3975, hsa-miR-182-5p, hsa-miR-3120-3p, hsa-miR-3135b, hsa-miR-4295, hsa-miR-548an, hsa-miR-6778-3p, hsa-miR-380-3p, hsa-miR-6780a-3p, hsa-miR-149-5p, hsa-miR-3613-3p, hsa-miR-4456, hsa-miR-374b-3p, hsa-miR-130b-3p, hsa-miR-6890-3p, hsa-miR-548p, hsa-miR-6737-5p, hsa-miR-92a-3p, hsa-let-7b-5p, hsa-miR-6722-5p, hsa-miR-891a-3p,
hsa-miR-302f, hsa-miR-660-5p, hsa-miR-3188, hsa-miR-524-5p, hsa-miR-301b-3p, hsa-miR-411-3p, hsa-miR-26a-5p, hsa-miR-3174, hsa-miR-96-5p, hsa-miR-3140-3p, hsa-miR-3662, hsa-miR-4316, hsa-miR-8079, hsa-miR-1261, hsa-miR-4480, hsa-miR-7974, hsa-miR-7111-3p, hsa-miR-652-3p, hsa-miR-4664-5p, hsa-miR-1915-3p, hsa-miR-4485-5p, hsa-miR-193b-3p, hsa-miR-30e-5p, hsa-miR-1281, hsa-miR-4709-3p,
hsa-miR-3142, hsa-miR-377-3p, hsa-miR-197-3p, hsa-miR-3652, hsa-miR-7850-5p, hsa-miR-331-5p, hsa-miR-3681-5p, hsa-miR-6840-3p, hsa-miR-877-3p, hsa-miR-3121-3p, hsa-miR-4465, hsa-miR-454-3p, hsa-miR-183-5p, hsa-miR-921, hsa-miR-365a-3p, hsa-miR-4766-3p, hsa-miR-34a-5p, hsa-miR-544a, hsa-miR-1271-5p, hsa-miR-6721-5p, hsa-miR-5696, hsa-miR-608, hsa-miR-1297, hsa-miR-130a-3p, hsa-miR-3661,
hsa-miR-376b-5p, hsa-miR-5693, hsa-miR-21-5p, hsa-miR-6881-3p, hsa-miR-6769b-5p, hsa-miR-631, hsa-miR-4721, hsa-miR-221-3p, hsa-miR-4462, hsa-miR-193a-3p, hsa-miR-140-3p, hsa-miR-590-3p, hsa-miR-210-3p, hsa-miR-500b-3p, hsa-miR-1245b-5p, hsa-miR-3128, hsa-miR-4675, hsa-miR-6742-5p, hsa-miR-6884-5p, hsa-miR-6819-5p, hsa-miR-6509-5p, hsa-miR-125b-5p, hsa-miR-4748, hsa-miR-374c-5p, hsa-miR-106a-3p,
hsa-miR-379-3p, hsa-miR-196a-3p, hsa-miR-6787-3p, hsa-miR-6736-3p, hsa-miR-365b-3p, hsa-miR-376c-5p, hsa-miR-26b-5p, hsa-miR-1304-3p, hsa-miR-541-3p, hsa-miR-4726-3p, hsa-miR-6812-5p, hsa-miR-4265, hsa-miR-345-5p, hsa-miR-338-5p, hsa-miR-4729, hsa-miR-2467-5p, hsa-miR-1228-3p, hsa-miR-30c-5p, hsa-miR-128-3p, hsa-miR-29b-2-5p, hsa-miR-664b-3p, hsa-miR-1238-3p, hsa-miR-4651, hsa-miR-4741, hsa-miR-1-3p,
hsa-miR-548c-3p, hsa-miR-655-3p, hsa-miR-5697, hsa-miR-329-5p, hsa-miR-1245a, hsa-miR-4495, hsa-miR-100-5p, hsa-miR-4775, hsa-miR-92a-2-5p, hsa-miR-3616-5p, hsa-miR-4464, hsa-miR-504-3p, hsa-miR-4797-5p, hsa-miR-6849-5p, hsa-miR-4446-3p, hsa-miR-6886-3p, hsa-miR-216a-3p, hsa-miR-30d-5p, hsa-miR-18a-5p, hsa-miR-585-5p, hsa-miR-936, hsa-miR-3924, hsa-miR-654-5p, hsa-miR-342-5p, hsa-miR-633,
hsa-miR-126-3p, hsa-miR-2277-3p, hsa-miR-134-3p, hsa-miR-376a-2-5p, hsa-miR-759, hsa-miR-30a-5p, hsa-miR-4635, hsa-miR-4296, hsa-miR-122-5p, hsa-miR-6513-3p, hsa-miR-4430
